microRNA set: ventricular septum morphogenesis (GO:0060412)
Species: Homo sapiens
Database: miEAA, GO Annotations indirect mature

microRNAs (734):
hsa-let-7a-2-3p, hsa-let-7a-5p, hsa-let-7b-5p, hsa-let-7c-3p, hsa-let-7c-5p, hsa-let-7d-5p, hsa-let-7e-5p, hsa-let-7f-2-3p, hsa-let-7f-5p, hsa-let-7g-3p, hsa-let-7g-5p, hsa-let-7i-5p, hsa-miR-100-3p, hsa-miR-100-5p, hsa-miR-101-3p, hsa-miR-103a-2-5p, hsa-miR-103a-3p, hsa-miR-106a-5p, hsa-miR-106b-5p, hsa-miR-107, hsa-miR-10b-5p, hsa-miR-1185-1-3p, hsa-miR-1185-2-3p, hsa-miR-1193, hsa-miR-1197,
hsa-miR-1200, hsa-miR-1207-3p, hsa-miR-1207-5p, hsa-miR-122b-3p, hsa-miR-122b-5p, hsa-miR-1237-3p, hsa-miR-1238-3p, hsa-miR-124-3p, hsa-miR-1244, hsa-miR-1245a, hsa-miR-1247-3p, hsa-miR-1251-5p, hsa-miR-1252-3p, hsa-miR-1252-5p, hsa-miR-1253, hsa-miR-125a-5p, hsa-miR-125b-1-3p, hsa-miR-125b-5p, hsa-miR-1260b, hsa-miR-1264, hsa-miR-1267, hsa-miR-1271-3p, hsa-miR-1276, hsa-miR-1277-3p, hsa-miR-1277-5p,
hsa-miR-1279, hsa-miR-128-3p, hsa-miR-1281, hsa-miR-1283, hsa-miR-1287-3p, hsa-miR-1287-5p, hsa-miR-129-1-3p, hsa-miR-129-2-3p, hsa-miR-129-5p, hsa-miR-1292-5p, hsa-miR-1297, hsa-miR-1304-3p, hsa-miR-1307-3p, hsa-miR-130a-3p, hsa-miR-130b-3p, hsa-miR-130b-5p, hsa-miR-132-3p, hsa-miR-133a-3p, hsa-miR-1343-3p, hsa-miR-135a-5p, hsa-miR-135b-5p, hsa-miR-136-3p, hsa-miR-137-3p, hsa-miR-138-5p, hsa-miR-139-3p,
hsa-miR-139-5p, hsa-miR-140-5p, hsa-miR-141-3p, hsa-miR-142-3p, hsa-miR-142-5p, hsa-miR-143-5p, hsa-miR-144-3p, hsa-miR-144-5p, hsa-miR-145-5p, hsa-miR-1468-3p, hsa-miR-146a-5p, hsa-miR-147a, hsa-miR-148a-3p, hsa-miR-148b-3p, hsa-miR-151a-5p, hsa-miR-153-3p, hsa-miR-153-5p, hsa-miR-1538, hsa-miR-154-5p, hsa-miR-155-5p, hsa-miR-15a-5p, hsa-miR-15b-5p, hsa-miR-16-5p, hsa-miR-17-5p, hsa-miR-181a-5p,
hsa-miR-181b-5p, hsa-miR-181c-5p, hsa-miR-181d-5p, hsa-miR-182-5p, hsa-miR-1827, hsa-miR-183-3p, hsa-miR-183-5p, hsa-miR-184, hsa-miR-185-3p, hsa-miR-185-5p, hsa-miR-186-5p, hsa-miR-18a-5p, hsa-miR-1908-5p, hsa-miR-1909-3p, hsa-miR-190a-3p, hsa-miR-191-5p, hsa-miR-1910-3p, hsa-miR-1915-3p, hsa-miR-192-5p, hsa-miR-193a-3p, hsa-miR-193b-3p, hsa-miR-195-5p, hsa-miR-196a-5p, hsa-miR-196b-5p, hsa-miR-197-3p,
hsa-miR-1972, hsa-miR-1976, hsa-miR-198, hsa-miR-199a-5p, hsa-miR-199b-5p, hsa-miR-19a-3p, hsa-miR-19b-3p, hsa-miR-200a-3p, hsa-miR-200b-3p, hsa-miR-200c-3p, hsa-miR-202-3p, hsa-miR-202-5p, hsa-miR-203a-3p, hsa-miR-203a-5p, hsa-miR-204-3p, hsa-miR-204-5p, hsa-miR-205-5p, hsa-miR-208a-5p, hsa-miR-208b-5p, hsa-miR-20a-5p, hsa-miR-20b-5p, hsa-miR-21-3p, hsa-miR-21-5p, hsa-miR-211-5p, hsa-miR-212-3p,
hsa-miR-214-3p, hsa-miR-215-5p, hsa-miR-216a-3p, hsa-miR-216a-5p, hsa-miR-217-5p, hsa-miR-218-2-3p, hsa-miR-218-5p, hsa-miR-219a-5p, hsa-miR-221-3p, hsa-miR-222-3p, hsa-miR-223-5p, hsa-miR-224-5p, hsa-miR-2276-3p, hsa-miR-2276-5p, hsa-miR-2392, hsa-miR-23a-3p, hsa-miR-23a-5p, hsa-miR-23b-3p, hsa-miR-23b-5p, hsa-miR-24-3p, hsa-miR-25-3p, hsa-miR-2681-5p, hsa-miR-2682-5p, hsa-miR-26a-5p, hsa-miR-26b-5p,
hsa-miR-27a-3p, hsa-miR-27b-3p, hsa-miR-296-3p, hsa-miR-296-5p, hsa-miR-297, hsa-miR-299-5p, hsa-miR-29a-3p, hsa-miR-29a-5p, hsa-miR-29b-3p, hsa-miR-29c-3p, hsa-miR-301a-3p, hsa-miR-301b-3p, hsa-miR-302a-5p, hsa-miR-302b-3p, hsa-miR-302b-5p, hsa-miR-302c-3p, hsa-miR-302d-3p, hsa-miR-302d-5p, hsa-miR-302f, hsa-miR-3065-5p, hsa-miR-3074-5p, hsa-miR-30a-3p, hsa-miR-30a-5p, hsa-miR-30b-5p, hsa-miR-30c-5p,
hsa-miR-30d-5p, hsa-miR-30e-5p, hsa-miR-31-5p, hsa-miR-3121-3p, hsa-miR-3121-5p, hsa-miR-3127-3p, hsa-miR-3130-5p, hsa-miR-3133, hsa-miR-3134, hsa-miR-3135b, hsa-miR-3140-3p, hsa-miR-3148, hsa-miR-3153, hsa-miR-3156-5p, hsa-miR-3158-5p, hsa-miR-3163, hsa-miR-3183, hsa-miR-3187-3p, hsa-miR-3192-3p, hsa-miR-32-5p, hsa-miR-3200-5p, hsa-miR-320e, hsa-miR-324-5p, hsa-miR-326, hsa-miR-330-3p,
hsa-miR-335-3p, hsa-miR-335-5p, hsa-miR-338-3p, hsa-miR-339-3p, hsa-miR-339-5p, hsa-miR-33a-3p, hsa-miR-340-5p, hsa-miR-342-5p, hsa-miR-34a-3p, hsa-miR-34a-5p, hsa-miR-34b-3p, hsa-miR-34b-5p, hsa-miR-34c-3p, hsa-miR-34c-5p, hsa-miR-3529-3p, hsa-miR-3529-5p, hsa-miR-3606-5p, hsa-miR-3609, hsa-miR-3613-3p, hsa-miR-3615, hsa-miR-3616-5p, hsa-miR-3618, hsa-miR-3619-5p, hsa-miR-3622b-5p, hsa-miR-363-3p,
hsa-miR-3652, hsa-miR-3655, hsa-miR-3658, hsa-miR-365a-3p, hsa-miR-3661, hsa-miR-3662, hsa-miR-3664-3p, hsa-miR-3666, hsa-miR-367-3p, hsa-miR-3679-3p, hsa-miR-3681-3p, hsa-miR-3689d, hsa-miR-369-3p, hsa-miR-369-5p, hsa-miR-3690, hsa-miR-3691-5p, hsa-miR-370-3p, hsa-miR-371b-5p, hsa-miR-372-3p, hsa-miR-373-3p, hsa-miR-373-5p, hsa-miR-374b-3p, hsa-miR-375-3p, hsa-miR-376a-3p, hsa-miR-376a-5p,
hsa-miR-376b-5p, hsa-miR-376c-3p, hsa-miR-376c-5p, hsa-miR-377-3p, hsa-miR-377-5p, hsa-miR-378a-3p, hsa-miR-378b, hsa-miR-378c, hsa-miR-378d, hsa-miR-378e, hsa-miR-378f, hsa-miR-378h, hsa-miR-378i, hsa-miR-379-5p, hsa-miR-381-5p, hsa-miR-382-3p, hsa-miR-384, hsa-miR-3920, hsa-miR-3924, hsa-miR-3927-3p, hsa-miR-3929, hsa-miR-3973, hsa-miR-3978, hsa-miR-409-3p, hsa-miR-410-3p,
hsa-miR-421, hsa-miR-422a, hsa-miR-423-3p, hsa-miR-424-5p, hsa-miR-4254, hsa-miR-4270, hsa-miR-4276, hsa-miR-4278, hsa-miR-4279, hsa-miR-4284, hsa-miR-429, hsa-miR-4291, hsa-miR-4295, hsa-miR-4307, hsa-miR-431-5p, hsa-miR-4310, hsa-miR-4315, hsa-miR-4316, hsa-miR-432-3p, hsa-miR-4324, hsa-miR-4326, hsa-miR-4327, hsa-miR-4428, hsa-miR-4430, hsa-miR-4432,
hsa-miR-4433a-3p, hsa-miR-4434, hsa-miR-4435, hsa-miR-4436b-5p, hsa-miR-4438, hsa-miR-4441, hsa-miR-4445-5p, hsa-miR-4446-5p, hsa-miR-4452, hsa-miR-4458, hsa-miR-4465, hsa-miR-4469, hsa-miR-4470, hsa-miR-4475, hsa-miR-4478, hsa-miR-4480, hsa-miR-4482-5p, hsa-miR-4485-5p, hsa-miR-4493, hsa-miR-449a, hsa-miR-449b-5p, hsa-miR-449c-5p, hsa-miR-4500, hsa-miR-4501, hsa-miR-450b-3p,
hsa-miR-4511, hsa-miR-4516, hsa-miR-452-5p, hsa-miR-4521, hsa-miR-4524a-5p, hsa-miR-4524b-5p, hsa-miR-4528, hsa-miR-4531, hsa-miR-454-3p, hsa-miR-455-3p, hsa-miR-455-5p, hsa-miR-4635, hsa-miR-4638-3p, hsa-miR-4638-5p, hsa-miR-4643, hsa-miR-4646-5p, hsa-miR-4649-3p, hsa-miR-4650-5p, hsa-miR-4656, hsa-miR-4659a-5p, hsa-miR-4659b-5p, hsa-miR-466, hsa-miR-4666a-5p, hsa-miR-4668-5p, hsa-miR-4671-3p,
hsa-miR-4676-3p, hsa-miR-4687-5p, hsa-miR-4688, hsa-miR-4690-3p, hsa-miR-4693-5p, hsa-miR-4695-3p, hsa-miR-4698, hsa-miR-4699-3p, hsa-miR-4701-5p, hsa-miR-4713-3p, hsa-miR-4716-5p, hsa-miR-4720-5p, hsa-miR-4722-3p, hsa-miR-4722-5p, hsa-miR-4723-3p, hsa-miR-4726-3p, hsa-miR-4731-3p, hsa-miR-4732-5p, hsa-miR-4733-5p, hsa-miR-4742-3p, hsa-miR-4745-3p, hsa-miR-4747-3p, hsa-miR-4747-5p, hsa-miR-4752, hsa-miR-4753-3p,
hsa-miR-4755-5p, hsa-miR-4760-5p, hsa-miR-4762-3p, hsa-miR-4763-3p, hsa-miR-4764-3p, hsa-miR-4768-3p, hsa-miR-4772-3p, hsa-miR-4775, hsa-miR-4776-3p, hsa-miR-4782-3p, hsa-miR-4783-5p, hsa-miR-4787-3p, hsa-miR-4789-3p, hsa-miR-4790-5p, hsa-miR-4793-5p, hsa-miR-4795-5p, hsa-miR-4796-3p, hsa-miR-4799-3p, hsa-miR-4799-5p, hsa-miR-4801, hsa-miR-4802-3p, hsa-miR-483-3p, hsa-miR-485-5p, hsa-miR-488-3p, hsa-miR-489-3p,
hsa-miR-490-3p, hsa-miR-490-5p, hsa-miR-493-3p, hsa-miR-493-5p, hsa-miR-495-3p, hsa-miR-497-5p, hsa-miR-499a-3p, hsa-miR-499b-3p, hsa-miR-5006-3p, hsa-miR-5009-5p, hsa-miR-500b-3p, hsa-miR-5011-5p, hsa-miR-503-5p, hsa-miR-504-3p, hsa-miR-505-3p, hsa-miR-508-3p, hsa-miR-5088-3p, hsa-miR-5092, hsa-miR-510-3p, hsa-miR-510-5p, hsa-miR-511-3p, hsa-miR-513a-5p, hsa-miR-514a-3p, hsa-miR-514b-3p, hsa-miR-515-5p,
hsa-miR-5190, hsa-miR-5196-3p, hsa-miR-5196-5p, hsa-miR-5197-3p, hsa-miR-519a-3p, hsa-miR-519b-3p, hsa-miR-519c-3p, hsa-miR-519d-3p, hsa-miR-519d-5p, hsa-miR-519e-5p, hsa-miR-520a-3p, hsa-miR-520d-5p, hsa-miR-520g-3p, hsa-miR-520h, hsa-miR-524-5p, hsa-miR-526b-3p, hsa-miR-526b-5p, hsa-miR-539-5p, hsa-miR-541-5p, hsa-miR-544a, hsa-miR-544b, hsa-miR-545-3p, hsa-miR-548a-3p, hsa-miR-548aa, hsa-miR-548ac,
hsa-miR-548ae-3p, hsa-miR-548ah-3p, hsa-miR-548ah-5p, hsa-miR-548aj-3p, hsa-miR-548aj-5p, hsa-miR-548am-3p, hsa-miR-548ap-3p, hsa-miR-548aq-3p, hsa-miR-548ar-3p, hsa-miR-548as-3p, hsa-miR-548at-3p, hsa-miR-548at-5p, hsa-miR-548au-3p, hsa-miR-548aw, hsa-miR-548ay-3p, hsa-miR-548az-3p, hsa-miR-548az-5p, hsa-miR-548bb-3p, hsa-miR-548c-3p, hsa-miR-548d-3p, hsa-miR-548e-3p, hsa-miR-548f-3p, hsa-miR-548f-5p, hsa-miR-548g-5p, hsa-miR-548h-3p,
hsa-miR-548j-3p, hsa-miR-548l, hsa-miR-548n, hsa-miR-548s, hsa-miR-548t-3p, hsa-miR-548t-5p, hsa-miR-548u, hsa-miR-548x-3p, hsa-miR-548x-5p, hsa-miR-548z, hsa-miR-550a-3-5p, hsa-miR-550a-5p, hsa-miR-550b-2-5p, hsa-miR-550b-3p, hsa-miR-551b-5p, hsa-miR-555, hsa-miR-5571-3p, hsa-miR-5571-5p, hsa-miR-5582-3p, hsa-miR-5584-5p, hsa-miR-5585-3p, hsa-miR-5588-5p, hsa-miR-5589-3p, hsa-miR-5590-3p, hsa-miR-5590-5p,
hsa-miR-561-3p, hsa-miR-567, hsa-miR-5682, hsa-miR-5684, hsa-miR-5685, hsa-miR-5688, hsa-miR-5692a, hsa-miR-5695, hsa-miR-5698, hsa-miR-570-3p, hsa-miR-5701, hsa-miR-5703, hsa-miR-573, hsa-miR-574-3p, hsa-miR-574-5p, hsa-miR-576-3p, hsa-miR-578, hsa-miR-580-3p, hsa-miR-582-5p, hsa-miR-585-5p, hsa-miR-588, hsa-miR-590-3p, hsa-miR-590-5p, hsa-miR-595, hsa-miR-596,
hsa-miR-601, hsa-miR-602, hsa-miR-606, hsa-miR-6072, hsa-miR-6077, hsa-miR-6079, hsa-miR-6080, hsa-miR-6081, hsa-miR-6082, hsa-miR-6085, hsa-miR-6086, hsa-miR-610, hsa-miR-6126, hsa-miR-6134, hsa-miR-615-3p, hsa-miR-616-3p, hsa-miR-616-5p, hsa-miR-6165, hsa-miR-618, hsa-miR-619-3p, hsa-miR-619-5p, hsa-miR-623, hsa-miR-627-3p, hsa-miR-630, hsa-miR-631,
hsa-miR-636, hsa-miR-638, hsa-miR-642a-5p, hsa-miR-644a, hsa-miR-646, hsa-miR-6499-3p, hsa-miR-6506-5p, hsa-miR-6507-3p, hsa-miR-6511a-5p, hsa-miR-6512-5p, hsa-miR-6513-3p, hsa-miR-655-3p, hsa-miR-656-3p, hsa-miR-660-3p, hsa-miR-663a, hsa-miR-663b, hsa-miR-665, hsa-miR-668-5p, hsa-miR-670-3p, hsa-miR-670-5p, hsa-miR-6715a-3p, hsa-miR-6715b-3p, hsa-miR-6716-5p, hsa-miR-6722-3p, hsa-miR-6727-3p,
hsa-miR-6731-3p, hsa-miR-6733-5p, hsa-miR-6735-3p, hsa-miR-6736-3p, hsa-miR-6739-5p, hsa-miR-6740-5p, hsa-miR-6741-3p, hsa-miR-6742-3p, hsa-miR-6743-5p, hsa-miR-6747-3p, hsa-miR-6749-3p, hsa-miR-675-3p, hsa-miR-6750-5p, hsa-miR-6754-5p, hsa-miR-6756-3p, hsa-miR-6758-3p, hsa-miR-6758-5p, hsa-miR-6761-3p, hsa-miR-6764-5p, hsa-miR-6766-3p, hsa-miR-6769b-3p, hsa-miR-6770-5p, hsa-miR-6777-3p, hsa-miR-6779-3p, hsa-miR-6780a-3p,
hsa-miR-6783-3p, hsa-miR-6783-5p, hsa-miR-6787-3p, hsa-miR-6787-5p, hsa-miR-6789-5p, hsa-miR-6791-3p, hsa-miR-6795-3p, hsa-miR-6800-3p, hsa-miR-6802-3p, hsa-miR-6806-5p, hsa-miR-6808-5p, hsa-miR-6813-5p, hsa-miR-6816-3p, hsa-miR-6817-3p, hsa-miR-6818-3p, hsa-miR-6818-5p, hsa-miR-6820-5p, hsa-miR-6822-5p, hsa-miR-6824-5p, hsa-miR-6826-3p, hsa-miR-6829-3p, hsa-miR-6831-5p, hsa-miR-6832-3p, hsa-miR-6832-5p, hsa-miR-6833-5p,
hsa-miR-6835-3p, hsa-miR-6838-5p, hsa-miR-6840-3p, hsa-miR-6844, hsa-miR-6851-5p, hsa-miR-6852-5p, hsa-miR-6853-5p, hsa-miR-6856-5p, hsa-miR-6864-5p, hsa-miR-6867-5p, hsa-miR-6871-3p, hsa-miR-6873-3p, hsa-miR-6880-3p, hsa-miR-6880-5p, hsa-miR-6881-3p, hsa-miR-6881-5p, hsa-miR-6882-5p, hsa-miR-6884-3p, hsa-miR-6884-5p, hsa-miR-6885-3p, hsa-miR-6886-3p, hsa-miR-6887-3p, hsa-miR-6888-3p, hsa-miR-6890-3p, hsa-miR-6891-3p,
hsa-miR-6892-3p, hsa-miR-6893-5p, hsa-miR-6894-5p, hsa-miR-7-5p, hsa-miR-7108-5p, hsa-miR-7110-3p, hsa-miR-7111-3p, hsa-miR-7151-3p, hsa-miR-7152-5p, hsa-miR-7154-3p, hsa-miR-7157-5p, hsa-miR-7159-5p, hsa-miR-7160-5p, hsa-miR-7161-5p, hsa-miR-7162-3p, hsa-miR-761, hsa-miR-765, hsa-miR-766-5p, hsa-miR-769-3p, hsa-miR-7844-5p, hsa-miR-7845-5p, hsa-miR-7847-3p, hsa-miR-7849-3p, hsa-miR-7854-3p, hsa-miR-7975,
hsa-miR-7977, hsa-miR-8055, hsa-miR-8056, hsa-miR-8058, hsa-miR-8061, hsa-miR-8062, hsa-miR-8063, hsa-miR-8070, hsa-miR-8076, hsa-miR-8079, hsa-miR-8080, hsa-miR-8083, hsa-miR-8084, hsa-miR-8485, hsa-miR-876-3p, hsa-miR-877-5p, hsa-miR-885-3p, hsa-miR-888-5p, hsa-miR-892c-3p, hsa-miR-9-3p, hsa-miR-9-5p, hsa-miR-921, hsa-miR-922, hsa-miR-92a-3p, hsa-miR-92b-3p,
hsa-miR-93-3p, hsa-miR-93-5p, hsa-miR-933, hsa-miR-935, hsa-miR-939-3p, hsa-miR-940, hsa-miR-95-5p, hsa-miR-9500, hsa-miR-98-5p
